Organism: Homo sapiens
Source: DisGeNET, all sources
Class: Disease or Syndrome

Score 0.3 or more (1):
- BEAN1 (brain expressed associated with NEDD4 1)

Score below 0.1, mostly text-mined (12):
TARDBP, LMNB1, NEDD4, PDYN, PRNP, RAN, SETX, SYNE1, PLEKHG4, SACS, TGM6, PPR1

Disease: SPINOCEREBELLAR ATAXIA 31 (disorder)
UMLS: C1861736
